Organism: Homo sapiens
Source: GenCC gene-disease validity submissions

Genes (1):
- LZTR1 (leucine zipper like post translational regulator 1): moderate (autosomal recessive, Ambry Genetics); strong (autosomal recessive, Genomics England PanelApp) PMID:25795793 PMID:29469822

Disease: Noonan syndrome 2
Identifier: MONDO:0011531
